TESMILIFENE
Homo sapiens, DGIdb

Targets (8):
- ABCB1 (ATP binding cassette subfamily B member 1): TdgClinicalTrial
- CYP2C19 (cytochrome P450 family 2 subfamily C member 19): DTC
- CYP2C9 (cytochrome P450 family 2 subfamily C member 9): DTC
- CYP3A4 (cytochrome P450 family 3 subfamily A member 4): TdgClinicalTrial
- CYP3A5 (cytochrome P450 family 3 subfamily A member 5): TdgClinicalTrial
- CYP3A7 (cytochrome P450 family 3 subfamily A member 7): TdgClinicalTrial
- FCGR3A (Fc gamma receptor IIIa): NCI
- GMNN (geminin DNA replication inhibitor): DTC
